Organism: Drosophila melanogaster
Source: Alliance of Genome Resources curated wild-type expression

Genes expressed here (12):
- ChAT (Choline acetyltransferase): (adult stage, in situ reporter) PMID:20702697
- DCP2 (Decapping protein 2): (adult stage, in situ reporter) PMID:23300696
- dlg1 (discs large 1): (adult stage, immunohistochemistry) PMID:18501681
- dpr10 (defective proboscis extension response 10): (adult stage, in situ reporter) PMID:26687361
- ey (eyeless): (larval stage, in situ reporter) PMID:10457015; (adult stage, in situ reporter) PMID:20702697; 2 more
- fru (fruitless): (adult stage, in situ reporter) PMID:22140564
- Ir68a (Ionotropic receptor 68a): (adult stage, in situ reporter)
- Nrg (Neuroglian): (adult stage, immunohistochemistry) PMID:21389050
- ple (pale): (adult stage, in situ reporter) PMID:27618265
- Sema1a (Semaphorin 1a): (pharate adult stage P12, immunohistochemistry) PMID:12436113; (pharate adult stage P10, immunohistochemistry) PMID:12436113; 7 more
- Tab2 (TAK1-associated binding protein 2): (larval stage, in situ reporter) PMID:27747422
- trio (trio): (adult stage, immunohistochemistry) PMID:24349558

Structure: adult mushroom body alpha'-lobe
Subregion of the adult mushroom body vertical lobe (Ito et al., 2014). It is composed of the vertical branches of alpha'/beta' Kenyon cells (Ito et al., 2014).
Identifier: FBbt:00013691
Synonyms: adult alpha'-lobe; alpha' L; alpha'-lobe of adult mushroom body
Parent terms: is a synaptic neuropil subdomain; is a mushroom body neuropil subdivision; part of vertical lobe of adult mushroom body
Child terms with annotated genes: mushroom body alpha' lobe slice (1)
